Organism: Mus musculus
Source: miEAA, GO Annotations indirect mature

microRNAs (2):
mmu-miR-409-3p, mmu-miR-664-3p

microRNA set: mRNA (guanine-N7-)-methyltransferase activity (GO:0004482)
